microRNA set: negative regulation of cellular process
Species: Mus musculus
Database: miEAA, miRPathDB GO Biological process mature

microRNAs (8):
- mmu-miR-133b-3p
- mmu-miR-206-3p
- mmu-miR-27a-5p
- mmu-miR-3080-3p
- mmu-miR-369-5p
- mmu-miR-501-5p
- mmu-miR-532-5p
- mmu-miR-713
